Organism: Schizosaccharomyces pombe
Source: PomBase single-locus phenotype annotations

Genes whose perturbation gives this phenotype (33):
- dss4 (guanyl-nucleotide exchange factor): dss4delta (deletion, microscopy) PMID:28410370
- SPOM_SPBC16H5.08C (ATP-binding cassette sub-family F protein): SPBC16H5.08cdelta (deletion, microscopy) PMID:28410370
- slm1 (cytoskeletal signaling protein): slm1delta (deletion, microscopy) PMID:28410370
- fap1 (L-pipecolate oxidase): fap1delta (deletion, microscopy) PMID:28410370
- tel1 (ATM checkpoint kinase): tel1delta (deletion, microscopy) PMID:28410370
- moe1 (translation initiation factor eIF3d): moe1delta (deletion, microscopy) PMID:28410370
- SPOM_SPBC215.01 (GTPase-activating protein): gyp4delta (deletion, microscopy) PMID:28410370
- cis4 (Golgi zinc importer, CDF family, Cis4): cis4delta (deletion, microscopy) PMID:28410370
- nts1 (protein Nts1): nts1delta (deletion, microscopy) PMID:28410370
- npg1 (GTPase regulator): npg1delta (deletion, microscopy) PMID:28410370
- mad2 (mitotic spindle checkpoint protein Mad2): mad2delta (deletion, microscopy) PMID:28410370
- spa2 (GTPase-activating protein): spa2delta (deletion, microscopy) PMID:28410370
- nst1 (protein nst1): nst1delta (deletion, microscopy) PMID:28410370
- cwh43 (glycosylceramide biosynthesis protein): cwh43delta (deletion, microscopy) PMID:28410370
- csc1 (FHA domain-containing protein): csc1delta (deletion, microscopy) PMID:28410370
- SPOM_SPAC3A12.06C (sodium/calcium exchanger): SPAC3A12.06cdelta (deletion, microscopy) PMID:28410370
- vrp1 (verprolin): vrp1delta (deletion, microscopy) PMID:28410370
- osm1 (fumerate reductase): osm1delta (deletion, microscopy) PMID:28410370
- pub3 (HECT-type ubiquitin-protein ligase Pub3): pub3delta (deletion, microscopy) PMID:28410370
- rtt109 (histone lysine acetyltransferase Rtt109): rtt109delta (deletion, microscopy) PMID:28410370
- clr2 (SHREC complex subunit Clr2): clr2delta (deletion, microscopy) PMID:28410370
- ppk15 (serine/threonine protein kinase Ppk15): ppk15delta (deletion, microscopy) PMID:28410370
- rip1 (ubiquinol--cytochrome-c reductase catalytic subunit Rip1): rip1delta (deletion, microscopy) PMID:28410370
- rga5 (Rho-type GTPase-activating protein Rga5): rga5delta (deletion, microscopy) PMID:28410370
- mam3 (cell surface adhesion protein for conjugation Mam3): mam3delta (deletion, microscopy) PMID:28410370
- csr103 (sec14 family protein): csr103delta (deletion, microscopy) PMID:28410370
- imp1 (importin alpha family nuclear import signal receptor adaptor Imp1): imp1delta (deletion, microscopy) PMID:28410370
- ppk26 (PAN complex subunit Ppk26): pan302delta (deletion, microscopy) PMID:28410370
- tea4 (tip elongation aberrant protein Tea4): tea4delta (deletion, microscopy) PMID:28410370
- uve1 (endonuclease Uve1): uve1delta (deletion, microscopy) PMID:28410370
- ppk16 (serine/threonine protein kinase Ppk16): ppk16delta (deletion, microscopy) PMID:28410370
- mei2 (RNA-binding protein Mei2): mei2delta (deletion, microscopy) PMID:28410370
- mpp6 (nuclear exosome-associated RNA binding protein Mpp6): mpp6delta (deletion, microscopy) PMID:28410370

Phenotype: abolished shmoo contact with partner cell
A cellular process phenotype in which a mating projection is assembled but does not meet a cell of the opposite mating type.
Identifier: FYPO:0006010
Synonyms: abolished shmoo contact with partner cell during conjugation; shmoo does not meet partner cell
Parent terms: is a abnormal mating
